Organism: Arabidopsis thaliana
Source: Gene Ontology annotations
Aspect: biological process
Evidence codes: IEP expression pattern; IMP mutant phenotype

Genes annotated directly (2):
- AT5G13240 (transcription regulator): acts upstream of or within, IMP PMID:30293201
- RUG3 (Regulator of chromosome condensation (RCC1) family protein): involved in, IEP PMID:28262819

GO term: response to methyl methanesulfonate
Any process that results in a change in state or activity of a cell or an organism (in terms of movement, secretion, enzyme production, gene expression, etc.) as a result of a methyl methanesulfonate (MMS) stimulus.
Identifier: GO:0072702
Synonyms: response to MMS
Parent terms: is a response to oxygen-containing compound
